Organism: Mus musculus
Source: MSigDB 2026.2.Mm, Mammalian Phenotype Ontology

Members (145):
Adam19, Ank1, Ano5, Apobec2, Asnsd1, Atp2a1, B9d2, Barx2, Cacna1s, Capn3, Cd163, Chat, Chchd10, Chrng, Chtop, Clip3, Cmya5, Col12a1, Col13a1, Col6a1, Cox7a2l, Des, Dhtkd1, Dmd, Dnajb4,
Dnase2a, Dock1, Ecel1, Ednrb, Efemp2, Emd, Fbn1, Fgf10, Fgfrl1, Fkrp, Flnc, Foxh1, Foxj3, Frem1, Frem2, Fst, Fuz, Gab1, Gars1, Gas7, Gata4, H6pd, Hacd1, Hadha, Hif1an,
Hlx, Hnrnpa1, Hottip, Hoxb4, Ifrd1, Igfbp3, Ighmbp2, Ilf3, Inhba, Inhbb, Itga7, Kbtbd13, Kif7, Kl, Klhl31, Klhl41, Ky, Lamc1, Large1, Lbx1, Lmna, Lmnb1, Lncpint, Lox, Lrp1,
Mapt, Mb, Meox2, Met, Mmp9, Mnx1, Morc2a, Mstn, Mtm1, Musk, Mybpc2, Mycbp2, Myf6, Myh10, Mymx, Myof, Myog, Myoz1, Myt1, Nfatc3, Nmnat2, Nrg1, Orai1, Pax3, Pax7,
Pax9, Pbx1, Pbx4, Pdgfra, Plaat1, Plaat3, Plin1, Pls3, Ppargc1a, R3hdml, Ret, Rnd3, Robo4, Rps6kb1, Ryr1, Sacs, Selenon, Sgca, Sgcb, Sgcg, Sh3pxd2a, Six1, Slc4a4, Slit3, Snap25,
Sox7, Sspn, Ssr2, Stac3, Stim1, Tars3, Tcf15, Tgfb1, Tmem182, Tnnt3, Trim55, Trim63, Ttn, Wdr35, Wfikkn1, Wfikkn2, Wt1, Zfp106, Zfpm2, Zmynd11

Gene set: MP_ABNORMAL_HYPAXIAL_MUSCLE_MORPHOLOGY
any structural anomaly of the muscles derived from the lateral myotome and lateral portion of the dermomyotome; these include the thoracic intercostal and abdominal muscles, limb muscles and superficial back muscles, as well as the diaphragm and the tip of the tongue
Exact source: MP:0003358
